spastic ataxia 2
Mus musculus, Alliance of Genome Resources disease annotations

A spastic ataxia that is characterized by cerebellar ataxia, spasticity and peripheral neuropathy in the first two decades of life, has material basis in homozygous mutation in the KIF1C gene on chromosome 17p13.

Identifier: DOID:0050941
Synonyms: spastic ataxia 2, autosomal recessive; SPAX2
Parent terms: is a autosomal recessive disease; is a spastic ataxia; is a hereditary spastic paraplegia
Evidence codes: IEA electronic annotation

Associated genes (1):
- Kif1c (kinesin family member 1C): implicated via orthology, IEA based on KIF1C (Hsa)
